Gene list: DG(20:0/0:0/18:1n9)
Species: Homo sapiens
Database: Harmonizome dataset HMDB Metabolites of Enzymes
Link: http://www.hmdb.ca/metabolites/HMDB56068
Set type: metabolite
Association: protein-metabolite associations by manual literature curation
Measurement: association by literature curation

Genes (108):
- AGK (acylglycerol kinase)
- AKAP13 (A-kinase anchoring protein 13)
- ARAF (A-Raf proto-oncogene, serine/threonine kinase)
- ARHGAP29 (Rho GTPase activating protein 29)
- ARHGAP45 (Rho GTPase activating protein 45)
- ARHGEF2 (Rho/Rac guanine nucleotide exchange factor 2)
- ARHGEF28 (Rho guanine nucleotide exchange factor 28)
- AWAT1 (acyl-CoA wax alcohol acyltransferase 1)
- AWAT2 (acyl-CoA wax alcohol acyltransferase 2)
- BRAF (B-Raf proto-oncogene, serine/threonine kinase)
- CDC42BPA (CDC42 binding protein kinase alpha)
- CDC42BPB (CDC42 binding protein kinase beta)
- CDC42BPG (CDC42 binding protein kinase gamma)
- CDIPT (CDP-diacylglycerol--inositol 3-phosphatidyltransferase)
- CDS1 (CDP-diacylglycerol synthase 1)
- CDS2 (CDP-diacylglycerol synthase 2)
- CEL (carboxyl ester lipase)
- CHPT1 (choline phosphotransferase 1)
- CIT (citron rho-interacting serine/threonine kinase)
- DAGLA (diacylglycerol lipase alpha)
- DAGLB (diacylglycerol lipase beta)
- DEF8 (differentially expressed in FDCP 8 homolog)
- DGAT1 (diacylglycerol O-acyltransferase 1)
- DGAT2 (diacylglycerol O-acyltransferase 2)
- DGAT2L6 (diacylglycerol O-acyltransferase 2 like 6)
- DGKA (diacylglycerol kinase alpha)
- DGKB (diacylglycerol kinase beta)
- DGKD (diacylglycerol kinase delta)
- DGKE (diacylglycerol kinase epsilon)
- DGKG (diacylglycerol kinase gamma)
- DGKH (diacylglycerol kinase eta)
- DGKI (diacylglycerol kinase iota)
- DGKK (diacylglycerol kinase kappa)
- DGKQ (diacylglycerol kinase theta)
- GAL3ST1 (galactose-3-O-sulfotransferase 1)
- GMIP (GEM interacting protein)
- KSR1 (kinase suppressor of ras 1)
- KSR2 (kinase suppressor of ras 2)
- LIPC (lipase C, hepatic type)
- LIPE (lipase E, hormone sensitive type)
- LIPF (lipase F, gastric type)
- LIPG (lipase G, endothelial type)
- LPL (lipoprotein lipase)
- MOGAT1 (monoacylglycerol O-acyltransferase 1)
- MOGAT2 (monoacylglycerol O-acyltransferase 2)
- MOGAT3 (monoacylglycerol O-acyltransferase 3)
- MYO9B (myosin IXB)
- PCYT1A (phosphate cytidylyltransferase 1A, choline)
- PGS1 (phosphatidylglycerophosphate synthase 1)
- PITPNM1 (phosphatidylinositol transfer protein membrane associated 1)
- PLCB1 (phospholipase C beta 1)
- PLCB2 (phospholipase C beta 2)
- PLCB3 (phospholipase C beta 3)
- PLCB4 (phospholipase C beta 4)
- PLCD1 (phospholipase C delta 1)
- PLCD3 (phospholipase C delta 3)
- PLCD4 (phospholipase C delta 4)
- PLCE1 (phospholipase C epsilon 1)
- PLCG1 (phospholipase C gamma 1)
- PLCG2 (phospholipase C gamma 2)
- PLCH1 (phospholipase C eta 1)
- PLCH2 (phospholipase C eta 2)
- PLCZ1 (phospholipase C zeta 1)
- PLEKHM1 (pleckstrin homology and RUN domain containing M1)
- PLEKHM3 (pleckstrin homology domain containing M3)
- PLPP1 (phospholipid phosphatase 1)
- PLPP2 (phospholipid phosphatase 2)
- PLPP3 (phospholipid phosphatase 3)
- PNLIP (pancreatic lipase)
- PNLIPRP1 (pancreatic lipase related protein 1)
- PNLIPRP2 (pancreatic lipase related protein 2 (gene/pseudogene))
- PNLIPRP3 (pancreatic lipase related protein 3)
- PNPLA2 (patatin like domain 2, triacylglycerol lipase)
- PNPLA3 (patatin like domain 3, 1-acylglycerol-3-phosphate O-acyltransferase)
- PNPLA4 (patatin like domain 4, phospholipase and triacylglycerol lipase)
- PRKCA (protein kinase C alpha)
- PRKCB (protein kinase C beta)
- PRKCD (protein kinase C delta)
- PRKCE (protein kinase C epsilon)
- PRKCG (protein kinase C gamma)
- PRKCH (protein kinase C eta)
- PRKCI (protein kinase C iota)
- PRKCQ (protein kinase C theta)
- PRKCZ (protein kinase C zeta)
- PRKD1 (protein kinase D1)
- PRKD2 (protein kinase D2)
- PRKD3 (protein kinase D3)
- RAF1 (Raf-1 proto-oncogene, serine/threonine kinase)
- RAPGEF2 (Rap guanine nucleotide exchange factor 2)
- RASGRP1 (RAS guanyl releasing protein 1)
- RASGRP2 (RAS guanyl releasing protein 2)
- RASGRP4 (RAS guanyl releasing protein 4)
- RASSF1 (Ras association domain family member 1)
- ROCK1 (Rho associated coiled-coil containing protein kinase 1)
- ROCK2 (Rho associated coiled-coil containing protein kinase 2)
- SGMS1 (sphingomyelin synthase 1)
- SGMS2 (sphingomyelin synthase 2)
- SLC27A1 (solute carrier family 27 member 1)
- STAC3 (SH3 and cysteine rich domain 3)
- TNS2 (tensin 2)
- TRPC3 (transient receptor potential cation channel subfamily C member 3)
- TRPC6 (transient receptor potential cation channel subfamily C member 6)
- TRPC7 (transient receptor potential cation channel subfamily C member 7)
- UNC13A (unc-13 homolog A)
- UNC13B (unc-13 homolog B)
- UNC13C (unc-13 homolog C)
- VAV2 (vav guanine nucleotide exchange factor 2)
- VAV3 (vav guanine nucleotide exchange factor 3)
